# CHCHD3 (coiled-coil-helix-coiled-coil-helix domain containing 3)

Organism: Homo sapiens
Source: ChIP-Atlas target genes
Method: ChIP-seq peaks within 1 kb of the transcription start site, averaged over public experiments; at most 1,000 genes are listed

Genes ranked by mean peak score (101):
WDR74, DNAJB4, SIRT4, C12orf57, POLDIP3, MTRNR2L2, H2BC5, ADARB1, H2BC11, H2AC11, GAGE2C, GAGE2B, GAGE2A, TTI2, H4C15, H4C14, H2BC12, H2AC12, NUP214, H3C2, CSKMT, C11orf98, ZNF595, H4C3, H1-2,
H4C12, H2BC8, SRSF7, H4C11, H1-4, SCRIB, H4C8, H2BC4, H2AC6, PRAME, H2AC17, H2AC8, RTL10, GNB1L, TMEM209, NAT10, LRRC37A3, USP17L5, USP17L30, USP17L29, USP17L28, USP17L27, USP17L26, USP17L25, USP17L24,
SAV1, MRPL40, HIRA, NAGK, TNRC6B, RBM12B, SLX9, POU2F3, CBFB, TRAF7, ZNF425, ZNF398, SYCE2, LUC7L2, FUS, TFRC, POLR2J3, CCNL1, MRPS18B, SINHCAF, OGA, SPDYC, H2BC17, NUP54, SRSF3,
IER5, LZTR1, POMZP3, FBXW2, FSCN1, ANO10, ABHD5, GP1BB, AMD1, SLC35A2, P2RX6, TOB2, LSM8, SLC30A6, BRK1, TAF12, H2BC15, H2AC15, SUMO3, ZNF280A, STMP1, MSH4, CEP120, H4C2, RPL27A,
BAG1
